NCI-H847
Homo sapiens, Harmonizome dataset Klijn et al., Nat. Biotechnol., 2015 Cell Line Gene Mutation Profiles

disease: carcinoma; classic small cell lung cancer (lung primary) (Cell Line Ontology, CLO_0008123)

Set type: cell line
Association: gene-cell line associations by mutation of gene in cell line
Measurement: single nucleotide polymorphism by microarray

Genes (116):
- MBD1 (methyl-CpG binding domain protein 1)
- DHX34 (DExH-box helicase 34)
- GOPC (golgi associated PDZ and coiled-coil motif containing)
- GLS (glutaminase)
- EMC7 (ER membrane protein complex subunit 7)
- ZNF112 (zinc finger protein 112)
- NT5C3A (5'-nucleotidase, cytosolic IIIA)
- SHKBP1 (SH3KBP1 binding protein 1)
- F2R (coagulation factor II thrombin receptor)
- TENM3 (teneurin transmembrane protein 3)
- FAM234B (family with sequence similarity 234 member B)
- QSOX1 (quiescin sulfhydryl oxidase 1)
- CMIP (c-Maf inducing protein)
- TAF1L (TATA-box binding protein associated factor 1 like)
- MAST3 (microtubule associated serine/threonine kinase 3)
- DAZAP1 (DAZ associated protein 1)
- AEBP1 (AE binding protein 1)
- GALNT2 (polypeptide N-acetylgalactosaminyltransferase 2)
- TRPA1 (transient receptor potential cation channel subfamily A member 1)
- INAVA (innate immunity activator)
- RB1 (RB transcriptional corepressor 1)
- CCDC77 (coiled-coil domain containing 77)
- ARHGAP45 (Rho GTPase activating protein 45)
- HOOK3 (hook microtubule tethering protein 3)
- LARP1 (La ribonucleoprotein 1, translational regulator)
- GABRA5 (gamma-aminobutyric acid type A receptor subunit alpha5)
- MICALL2 (MICAL like 2)
- POU4F1 (POU class 4 homeobox 1)
- TFE3 (transcription factor binding to IGHM enhancer 3)
- ZNF226 (zinc finger protein 226)
- ITPR1 (inositol 1,4,5-trisphosphate receptor type 1)
- COBLL1 (cordon-bleu WH2 repeat protein like 1)
- POLD1 (DNA polymerase delta 1, catalytic subunit)
- WRN (WRN RecQ like helicase)
- ZNF354B (zinc finger protein 354B)
- MBD6 (methyl-CpG binding domain protein 6)
- GRIN3A (glutamate ionotropic receptor NMDA type subunit 3A)
- RIPOR2 (RHO family interacting cell polarization regulator 2)
- FBXL12 (F-box and leucine rich repeat protein 12)
- ADGRB1 (adhesion G protein-coupled receptor B1)
- TMTC4 (transmembrane O-mannosyltransferase targeting cadherins 4)
- EARS2 (glutamyl-tRNA synthetase 2, mitochondrial)
- SLC20A2 (solute carrier family 20 member 2)
- EFCAB3 (EF-hand calcium binding domain 3)
- PTGDR2 (prostaglandin D2 receptor 2)
- FOXO1 (forkhead box O1)
- HOOK2 (hook microtubule tethering protein 2)
- PLEKHH1 (pleckstrin homology, MyTH4 and FERM domain containing H1)
- DNMT1 (DNA methyltransferase 1)
- PTEN (phosphatase and tensin homolog)
- TSHZ1 (teashirt zinc finger homeobox 1)
- PHF23 (PHD finger protein 23)
- TAF1D (TATA-box binding protein associated factor, RNA polymerase I subunit D)
- CCDC39 (coiled-coil domain 39 molecular ruler complex subunit)
- NCAPH (non-SMC condensin I complex subunit H)
- TAL1 (TAL bHLH transcription factor 1, erythroid differentiation factor)
- DMXL1 (Dmx like 1)
- NUP214 (nucleoporin 214)
- SIRT5 (sirtuin 5)
- UXS1 (UDP-glucuronate decarboxylase 1)
- TCF15 (transcription factor 15)
- CD8B (CD8 subunit beta)
- HCN1 (hyperpolarization activated cyclic nucleotide gated potassium channel 1)
- LNPEP (leucyl and cystinyl aminopeptidase)
- C8orf34 (chromosome 8 open reading frame 34)
- GRK4 (G protein-coupled receptor kinase 4)
- CBARP (CACN subunit beta associated regulatory protein)
- IFT20 (intraflagellar transport 20)
- FGFBP3 (fibroblast growth factor binding protein 3)
- MKNK2 (MAPK interacting serine/threonine kinase 2)
- IGF2R (insulin like growth factor 2 receptor)
- PDCD6 (programmed cell death 6)
- USP9X (ubiquitin specific peptidase 9 X-linked)
- SNX27 (sorting nexin 27)
- ARID1A (AT-rich interaction domain 1A)
- ANK2 (ankyrin 2)
- PBXIP1 (PBX homeobox interacting protein 1)
- PHF3 (PHD finger protein 3)
- DNHD1 (dynein heavy chain domain 1)
- LUZP6 (leucine zipper protein 6)
- ESPNL (espin like)
- HSD17B6 (hydroxysteroid 17-beta dehydrogenase 6)
- TRIM71 (tripartite motif containing 71)
- FMN2 (formin 2)
- SQLE (squalene epoxidase)
- WRNIP1 (WRN helicase interacting protein 1)
- STK11IP (serine/threonine kinase 11 interacting protein)
- ZNF496 (zinc finger protein 496)
- CLEC4F (C-type lectin domain family 4 member F)
- ZNF805 (zinc finger protein 805)
- KIF13A (kinesin family member 13A)
- SLC25A13 (solute carrier family 25 member 13)
- KMT2B (lysine methyltransferase 2B)
- RRAGB (Ras related GTP binding B)
- DST (dystonin)
- ZNF516 (zinc finger protein 516)
- ZNF296 (zinc finger protein 296)
- TP53 (tumor protein p53)
- DUSP28 (dual specificity phosphatase 28)
- ERBIN (erbb2 interacting protein)
- TRMT10A (tRNA methyltransferase 10A)
- NT5DC2 (5'-nucleotidase domain containing 2)
- NFE2L1 (NFE2 like bZIP transcription factor 1)
- RAD50 (RAD50 double strand break repair protein)
- ZDHHC11 (zDHHC palmitoyltransferase 11)
- MAPKAP1 (MAPK associated protein 1)
- ZNF592 (zinc finger protein 592)
- SCN9A (sodium voltage-gated channel alpha subunit 9)
- TECTA (tectorin alpha)
- HSPH1 (heat shock protein family H (Hsp110) member 1)
- IRF3 (interferon regulatory factor 3)
- LRP1B (LDL receptor related protein 1B)
- MBTPS1 (membrane bound transcription factor peptidase, site 1)
- MXI1 (MAX interactor 1, dimerization protein)
- ZNF234 (zinc finger protein 234)
- ST6GAL1 (ST6 beta-galactoside alpha-2,6-sialyltransferase 1)
